# PMC9531837-pone.0269077.s012.xlsx-EWS-ETV4 Ratio 5 P Value 0 05-Gene Name ETV4

Organism: Homo sapiens
Source: Enrichr library Rummagene transcription factors
Set type: gene sets mined from supplementary tables of open-access papers
Resource: https://rummagene.com/

Genes (266):
PPIL1, RBM17, KDM1B, RBL1, NFIB, KHDC4, KRT33A, BCL7C, CCNK, RBM33, ZNF710, TRERF1, BCORL1, RASIP1, MSANTD3, RBM26, TFAP2A, ATF7IP, PSMB5, AFF4, MRPL49, STAU2, CPSF7, TOP3A, PIAS4,
HMGXB4, KHSRP, DDX46, TBC1D22B, MRPL50, VEZF1, SS18L1, E2F6, SMARCAL1, SETD5, ZFR, CCNC, RCOR2, DPF3, LMO4, ZC3H13, SLC35E1, FOSL1, SKIC3, GPATCH1, MBTD1, CDYL, PITX2, PHF21A, UVSSA,
ARNT, MED30, DLX2, NSD1, CDK8, PBRM1, GATAD2A, TOR1AIP2, YAP1, TLE3, ZNF746, SMN1, VPS72, SMARCE1, DPY30, TFE3, RBM12, MED15, POP1, RFX5, ZKSCAN3, TEAD1, KRTAP11-1, HOMEZ, PRPF40A,
KNOP1, SRCAP, USF2, WBP11, YAF2, ZEB2, SAP130, LRIF1, DR1, JUNB, DPF1, KDM4B, POU2F1, SF1, ATF7, ESS2, ALX4, MBD4, SCAF1, DNAAF5, CPSF2, MNT, MTA2, RPRD2, RNF170,
SCAF4, SMARCB1, WIZ, TCF7L2, PATZ1, INO80, PHC3, ATF1, SSBP4, LIN9, MIDEAS, SF3A2, DNTTIP1, CBLL2, JUN, PIAS2, SMARCC1, KLF3, JUND, NUDT21, SALL4, HIVEP3, CCNT2, FOSL2, HASPIN,
SNW1, ING3, RBM10, TRIM33, LDB2, DSG1, RBPJ, ZFC3H1, CPSF1, SUMO2, ISL2, KRT85, FOXJ3, ASF1A, SNRPC, VPS26B, RNF113A, SF3B4, STAG1, FOS, USP34, GRIPAP1, FUBP1, WDR33, ZMIZ1,
MED25, SLC16A10, PRDM2, TCERG1, BAZ2B, SF3A3, REL, MTA1, L3MBTL2, ZNF207, CDCA2, RAB8A, SMN2, MED17, KAT14, ATXN1, SUDS3, IKZF2, ZNF423, BUB1, MED11, CCAR1, CDC40, ZDHHC17, VAX1,
MCRIP2, HMG20B, DIDO1, ZNF462, MED6, MBD2, IRX4, ETV6, SNRPB2, CRTC2, ARID1A, SSBP3, SMARCD1, BICRA, SNRPA, LIN37, USP54, TLE4, TKFC, ZKSCAN4, SIX4, SNRNP70, IRF2BP1, SF3A1, HSF1,
ZNF318, BUB3, U2SURP, E2F3, CSTF2, RBM42, CHD7, ZNF512B, LIN52, MPND, MED22, CPSF6, NFE2L1, ARID2, SPRR1B, ETV4, PHF10, SSBP2, CREB5, ZNF638, ANKS3, CBLL1, HIPK2, NKTR, RBM25,
YLPM1, FLI1, RXRG, SF3B2, PRRX2, MED13L, ZMYM1, ZNF592, CCN1, DNAH10, KRT16, CBX1, RNF114, ERCC4, NKX2-2, BRD4, CPSF4, ZBTB10, MAFF, SIN3B, UBN2, BCL11B, FIP1L1, FAM222B, KRT86,
ZNF644, FKBP15, FOSB, GMEB1, MEAF6, SMARCA4, ASXL2, ZNF687, HOXD13, ZNF292, SAV1, MED4, RBM27, OTX1, PER1, NKX2-5

Study: PMC9531837
